microRNA set: epithelial cell proliferation (GO:0050673)
Species: Mus musculus
Database: miEAA, GO Annotations indirect mature

microRNAs (140):
mmu-miR-29b-3p, mmu-miR-503-5p, mmu-miR-669a-3-3p, mmu-miR-20a-5p, mmu-miR-211-5p, mmu-miR-466m-3p, mmu-miR-338-3p, mmu-miR-1192, mmu-miR-155-5p, mmu-miR-452-5p, mmu-miR-122-5p, mmu-miR-126a-3p, mmu-let-7c-5p, mmu-miR-466j, mmu-miR-324-3p, mmu-miR-466n-5p, mmu-miR-376c-3p, mmu-miR-20b-5p, mmu-miR-882, mmu-miR-130b-3p, mmu-miR-335-3p, mmu-miR-34a-3p, mmu-miR-5101, mmu-miR-429-3p, mmu-miR-1970,
mmu-miR-93-5p, mmu-miR-539-3p, mmu-miR-221-3p, mmu-miR-466l-5p, mmu-miR-30c-5p, mmu-miR-133a-5p, mmu-miR-466o-3p, mmu-miR-124-5p, mmu-miR-375-3p, mmu-miR-381-3p, mmu-miR-467a-5p, mmu-miR-3473c, mmu-miR-466i-3p, mmu-miR-106a-5p, mmu-miR-139-5p, mmu-miR-466f-3p, mmu-miR-1912-3p, mmu-miR-193b-3p, mmu-miR-3572-3p, mmu-miR-3082-3p, mmu-miR-34c-5p, mmu-miR-150-5p, mmu-miR-146b-5p, mmu-miR-181b-5p, mmu-miR-741-3p,
mmu-miR-466k, mmu-miR-149-5p, mmu-miR-433-3p, mmu-miR-448-3p, mmu-miR-362-5p, mmu-miR-343, mmu-miR-466m-5p, mmu-miR-182-5p, mmu-miR-2861, mmu-miR-17-3p, mmu-miR-758-3p, mmu-miR-181a-5p, mmu-miR-24-3p, mmu-miR-499-5p, mmu-miR-326-3p, mmu-miR-3088-3p, mmu-miR-146a-3p, mmu-miR-340-5p, mmu-miR-7b-5p, mmu-miR-466n-3p, mmu-miR-362-3p, mmu-miR-344d-3p, mmu-miR-301b-3p, mmu-miR-210-3p, mmu-miR-1188-5p,
mmu-miR-185-5p, mmu-miR-712-5p, mmu-miR-26a-5p, mmu-miR-466h-5p, mmu-miR-1948-3p, mmu-miR-17-5p, mmu-miR-23a-3p, mmu-miR-467g, mmu-miR-30a-5p, mmu-miR-223-3p, mmu-miR-3473a, mmu-miR-200a-3p, mmu-miR-27b-3p, mmu-miR-297a-5p, mmu-miR-335-5p, mmu-miR-703, mmu-miR-129-5p, mmu-miR-222-3p, mmu-miR-124-3p, mmu-miR-106b-5p, mmu-let-7b-5p, mmu-miR-27a-3p, mmu-miR-669m-5p, mmu-miR-200b-3p, mmu-miR-495-3p,
mmu-miR-133a-3p, mmu-miR-34a-5p, mmu-miR-202-3p, mmu-miR-30e-5p, mmu-miR-15a-5p, mmu-miR-202-5p, mmu-miR-494-3p, mmu-miR-344e-3p, mmu-miR-146a-5p, mmu-miR-410-3p, mmu-miR-9-5p, mmu-miR-532-5p, mmu-miR-190a-5p, mmu-miR-29b-2-5p, mmu-miR-126a-5p, mmu-miR-669d-5p, mmu-miR-204-5p, mmu-miR-143-5p, mmu-miR-145a-5p, mmu-miR-466d-5p, mmu-miR-1943-5p, mmu-miR-31-5p, mmu-miR-599, mmu-miR-466i-5p, mmu-miR-425-5p,
mmu-miR-16-5p, mmu-miR-125b-1-3p, mmu-miR-34b-5p, mmu-miR-329-3p, mmu-miR-200c-3p, mmu-miR-380-3p, mmu-miR-141-3p, mmu-miR-590-3p, mmu-miR-669o-3p, mmu-miR-125b-5p, mmu-miR-802-5p, mmu-miR-709, mmu-miR-669a-3p, mmu-miR-455-3p, mmu-miR-324-5p
